Organism: Homo sapiens
Source: ChEA3 tissue library, hematopoietic
Content: genes co-expressed with the factor in samples of this tissue

Co-expressed genes (300):
OR5M7P, SLC25A51P1, OR2A25, RP3-378P9.1, RP11-332E19.1, MRPS5P4, RBMY2AP, RP11-52M17.1, KRTAP3-2, OR52S1P, RP11-638D14.1, HSPD1P21, OR10S1, RBMY2CP, RBMY2DP, DNAJC19P3, CDRT15P5, RP11-468N14.5, AC005626.3, RP11-521F1.1, RP11-642E20.3, AC016694.2, FAM181A, RP11-79J24.1, NUTF2P4,
EYA2, TOMM22P2, RP3-422G23.3, RP5-878I13.2, IMMP1LP2, OR2W5, MTCO3P1, HMGN2P18, CTD-2218K11.3, CYCTP, RP11-332P22.2, RP11-339A11.3, RP13-526J3.1, RP11-583F24.7, RP5-984P4.1, IGHVII-30-1, RP11-638L3.2, HSPE1P13, KLHL41, OR2I1, REG3A, RAX, RP11-64C12.7, OR5H8, OR5G5P,
RP11-184C23.4, RP11-718L23.1, C3orf22, ZNF277, PHB1P17, NPAS3, RP11-533K9.3, KRT76, BTBD16, RP11-618I10.2, GGT2P, DEFA10P, CABS1, OR5H7P, RP11-534I8.1, PCMTD1P3, AC126365.1, ENPP7P4, ZSWIM5P2, KIF2B, MTCO2P31, NNAT, AGAP10P, ARB2BP, RP11-349A22.2,
PRSS58, ENPP7P8, SLC25A52, SLC25A1P3, RP11-89A16.1, RP11-812E19.13, CCDC13, FEM1AP4, SMIM12P1, CH17-64J14.4, RP11-65B23.3, EMID1, ASS1P11, OR6C75, AGAP7P, AGAP12P, IKBIP, RP11-505O17.1, OR6P1, RGSL1, AC008132.14, OR5D3, PLEKHD1, GUCY2C, USP17L16P,
Z95704.3, SLC17A1, OSCAR, RP11-56O18.1, PPP2R2B, FGD4, OR13C7, NOPCHAP1, SYNPR, TRGVB, ARHGAP42P3, MAS1LP2, CTD-2128F4.1, RPAP2, CSMD2, EIF4A1P1, AKR1B15, RP11-435I10.5, RP11-56H16.1, AC007204.3, FERMT2, LRAT, HELQ, RP11-96C23.11, MYOM3,
CACNA1D, KRTAP21-1, ERAP1, RNASE9, RP11-386B1.1, RP11-316E14.2, ARHGAP42P2, USP9YP18, HSFY6P, ZDHHC20P3, RP11-74M13.3, AC114755.2, OR5M9, RP11-163O19.1, AC006499.3, USP9YP17, AGGF1P6, RPL35AP18, RP11-356K22.1, TRAPPC2P2, AC010086.5, RP11-432M8.3, UBA52P9, OR4A3P, RP11-513O17.1,
AC006989.2, RPL6P5, KRTAP4-8, RP11-684B20.1, RNF157, RP11-432M8.2, MCRIP2P2, AC013403.13, MGAT2P2, ZNF652P1, CTHRC1P1, RP11-342F21.1, AC064853.3, OR10G4, RP11-843B15.1, RP11-701P16.3, RP11-69I13.1, SUMO2P5, AC012078.2, BRD10, OR5M10, AC005740.4, RP11-413N13.1, HMGB3P23, RARRES2P10,
PPP1R2P5, RBMY1A3P, CTB-88F18.4, PRNT, LPCAT2BP, RP4-614C10.5, DDI1, FAM47E-STBD1, RP11-1081L13.5, OR5AK4P, RP11-294C11.10, EIF5A2, RP11-15D14.2, GARIN6, AC008759.1, SLC9B1P1, RP3-445O10.1, RAC1P8, MTHFD2P5, RP11-43A1.1, FAM47A, ZNF471, GPRASP3P1, CAPN9, TMEM174,
ATF1P1, OR2AF1P, NECTIN4-AS1, NEB, NAIP, KCNV1, OR4C12, OR1Q1, SHC4, KCP, TRMT112P3, RP11-492I2.1, ATP10B, OR5BJ1P, FAM151A, IL10, THAP12P5, MTCO1P51, RP5-979D14.1, IQCF4P, RP11-432M8.16, PDGFC, RP11-241F15.9, GAPDHP16, CTD-2272G21.3,
KRT82, RP11-347H15.6, AKR1C4, CTSL3P, MFSD6L, MTERF1, KB-1247B1.1, HMGB3P13, USP17L20, RP11-432M8.5, EIF4A1P5, MRPS5, MTND3P4, MAGEA8, BOD1P1, OFD1P5Y, PKMP5, RPL19P18, OR7E24, IMMTP1, HAO1, CMC2, PKD1L1, PADI1, FAABTP,
ENPP6, MS4A12, CTD-2587H24.1, RP11-983G14.5, HNF4GP1, TRHDE, LSAMP, KRT18P14, CT62, MARK2P10, PRAMEF22, SLC35F4, SRRM4, TRMT10A, TPH2, TRMT9B, NBPF15, CTC-422A18.2, TANC2, TRIM53BP, FARSBP1, RP11-101B14.1, RP11-322D14.1, MROH9, PRPS1P1,
ASS1P9, ST13P12, AC005077.8, SMIM21, CYP3A5, C9orf152, AAK1, CYP4F11, PMS1, AL356806.3, KRT18P66, LIPJ, CYP2C19, BEAN1, SHFL, TOPORSLP, IHH, TSG101, NPY4R, P3H4, FRG2DP, LTO1, MTND5P30, CC2D2A, PPP1R17

Transcription factor: TFAP2D (transcription factor AP-2 delta)
